# Compound leukemias

Organism: Homo sapiens
Source: DisGeNET, all sources
Class: Neoplastic Process

Score below 0.1, mostly text-mined (6):
CD33, EVPL, FANCB, MME, ABCB1, TBC1D9

UMLS: C0474855
